Recurrent subcortical infarcts
Homo sapiens, Human Phenotype Ontology gene annotations

Identifier: HP:0007236
Parent terms: is a Abnormal cerebral subcortex morphology

Genes with this phenotype in their diseases (4):
- DDX59 (DEAD-box helicase 59): orofaciodigital syndrome V (OMIM:174300, 1/1)
- HTRA1 (HtrA serine peptidase 1): cerebral arteriopathy, autosomal dominant, with subcortical infarcts and leukoencephalopathy, type 2 (OMIM:616779)
- NF1 (neurofibromin 1): 17q11 microdeletion syndrome (ORPHA:97685, occasional)
- NOTCH3 (notch receptor 3): CADASIL (ORPHA:136, occasional); cerebral arteriopathy, autosomal dominant, with subcortical infarcts and leukoencephalopathy, type 1 (OMIM:125310)
